tRNA-type intron splice site recognition and cleavage
Canis lupus familiaris, Gene Ontology annotations

RNA processing that begins when the tertiary structure of a tRNA type intron is recognized, and ends when the endonucleolytic cleavage of the RNA at both the 5' and 3' splice sites occurs.

Identifier: GO:0000379
Parent terms: is a RNA processing; part of tRNA splicing, via endonucleolytic cleavage and ligation
Aspect: biological process
Evidence codes: IBA biological aspect of ancestor; IEA electronic annotation

Genes annotated directly (4):
- TSEN54 (tRNA splicing endonuclease subunit 54): involved in, IEA
- TSEN2 (tRNA splicing endonuclease subunit 2): involved in, IBA; IEA
- CLP1 (cleavage factor polyribonucleotide kinase subunit 1): involved in, IEA
- TSEN34 (tRNA splicing endonuclease subunit 34): involved in, IEA; IBA
